# congenital disorder of glycosylation Ih

Organism: Caenorhabditis elegans
Source: Alliance of Genome Resources disease annotations
Evidence codes: IEA electronic annotation

A congenital disorder of glycosylation I that is characterized by gastrointestinal symptoms (diarrhea, vomiting, feeding problems with failure to thrive, protein-losing enteropathy), edema and ascites (including hydrops fetalis), hepatomegaly, renal tubulopathy, coagulation anomalies due to thrombocytopenia, brain involvement (psychomotor delay, seizures, ataxia), facial dysmorphism (low-set ears and retrognathia), pes equinovarus, and muscular hypotonia and has material basis in heterozygous mutation in the gene encoding dolichyl-P-glucose:Glc-1-Man-9-GlcNAc-2-PP-dolichyl-alpha-3-glucosyltransferase on chromosome 11q14.

Associated genes (1):
- algn-8 (Dolichyl pyrophosphate Glc1Man9GlcNAc2 alpha-1,3-glucosyltransferase): implicated via orthology, IEA based on ALG8 (Hsa)

Identifier: DOID:0080560
Synonyms: ALG8-CDG; ALG8 CONGENITAL DISORDER OF GLYCOSYLATION; CDG1H; CDG IH; CDGIH; congenital disorder of glycosylation 1h
Parent terms: is a congenital disorder of glycosylation type I; is a autosomal recessive disease
